RAD51B
Homo sapiens, Harmonizome dataset Pathway Commons Protein-Protein Interactions

RAD51 paralog B. The protein encoded by this gene is a member of the RAD51 protein family. RAD51 family members are evolutionarily conserved proteins essential for DNA repair by homologous recombination. This protein has been shown to form a stable heterodimer with the family member RAD51C, which further interacts with the other family members, such as RAD51, XRCC2, and XRCC3. Overexpression of this gene was found to cause cell cycle G1 delay and cell apoptosis, which suggested a role of this protein in sensing DNA damage. At least three alternatively spliced transcript variants encoding distinct isoforms have been observed. Rearrangements between this locus and high mobility group AT-hook 2 (HMGA2, GeneID 8091) have been observed in uterine leiomyomata. [provided by RefSeq, Jul 2011] (NCBI Entrez Gene Database, 5890)

Link: http://www.ncbi.nlm.nih.gov/gene/5890
Set type: interacting protein
Association: protein-protein associations from low-throughput or high-throughput protein-protein interaction data
Measurement: association by data aggregation

Genes (21):
ATR, BRCA2, FANCD2, FANCI, H1-0, H1-1, H2BC26, H2BC7, H3-4, H3C2, H4C6, HELQ, PALB2, RAD51, RAD51C, RAD51D, RPA1, SWSAP1, UBC, XRCC2, XRCC3
